GO term: postganglionic parasympathetic fiber development
Species: Rattus norvegicus
Database: Gene Ontology annotations
Description: The process whose specific outcome is the progression of the postganglionic portion of the parasympathetic fiber over time, from its formation to the mature structure. The parasympathetic fiber is one of the two divisions of the vertebrate autonomic nervous system. Parasympathetic nerves emerge cranially as pre ganglionic fibers from oculomotor, facial, glossopharyngeal and vagus and from the sacral region of the spinal cord. Most neurons are cholinergic and responses are mediated by muscarinic receptors. The parasympathetic system innervates, for example: salivary glands, thoracic and abdominal viscera, bladder and genitalia.
Identifier: GO:0021784
Parent terms: is a autonomic nervous system development; part of peripheral nervous system development; part of parasympathetic nervous system development
Aspect: biological process
Evidence codes: ISO sequence orthology; ISS sequence or structural similarity

Genes annotated directly (2):
- Plxna4 (plexin A4): acts upstream of or within, ISO
- Gdnf (glial cell derived neurotrophic factor): involved in, ISS; ISO
